cis-1,2-dihydro-1,2-dihydroxynaphthalene dehydrogenase activity
Rattus norvegicus, Gene Ontology annotations

Catalysis of the reaction: cis-1,2-dihydronaphthalene-1,2-diol + NAD+ = naphthalene-1,2-diol + NADH + H+.

Identifier: GO:0018505
Synonyms: 1,2-dihydroxy-1,2-dihydroxynaphthalene dehydrogenase activity
Parent terms: is a oxidoreductase activity, acting on the CH-CH group of donors, NAD or NADP as acceptor
Aspect: molecular function
Evidence codes: IDA direct assay

Genes annotated directly (1):
- Akr1b1 (aldo-keto reductase family 1 member B1): enables, IDA PMID:8407226
